GNA11 (Homo sapiens): relations recorded in MSigDB transcription factor motif sets

GNA11 has its expression controlled by MAZ; SP1; TCF3.